Gene set: GOBP_HYPEROSMOTIC_RESPONSE
Species: Mus musculus
Database: MSigDB 2026.2.Mm, GO biological process
Description: hyperosmotic response
Exact source: GO:0006972

Members (44):
Akr1b1, Akt1, Aqp1, Efhd1, Epo, Errfi1, Fbp1, Fxyd2, Hnmt, Letm1, Micu1, Mir100, Mir137, Mir204, Mir29b-1, Mir29b-2, Mir29c, Mir30b, Mir434, Mir451a, Mir7b, Mir9-1, Mir9-2, Mir9-3, Mir99a,
Ninj1, Oxsr1, Pck1, Pdpk1, Pkn1, Rac1, Rcsd1, Slc12a1, Slc12a2, Slc25a23, Slc2a1, Sst, Stk39, Trpv4, Wnk1, Wnk3, Xrcc5, Xrcc6, Ybx3
